negative regulation of 3'-UTR-mediated mRNA stabilization
Sus scrofa, Gene Ontology annotations

Any process that stops, prevents or reduces the frequency, rate or extent of 3'-UTR-mediated mRNA stabilization.

Identifier: GO:1905869
Synonyms: down regulation of 3'-untranslated region-mediated mRNA stabilization; down regulation of 3'-UTR-mediated mRNA stabilization; down-regulation of 3'-untranslated region-mediated mRNA stabilization; down-regulation of 3'-UTR-mediated mRNA stabilization; downregulation of 3'-untranslated region-mediated mRNA stabilization; downregulation of 3'-UTR-mediated mRNA stabilization
Parent terms: is a negative regulation of biological process; is a positive regulation of mRNA catabolic process; is a regulation of 3'-UTR-mediated mRNA stabilization
Regulates: negatively regulates 3'-UTR-mediated mRNA stabilization
Aspect: biological process
Evidence codes: IEA electronic annotation; ISS sequence or structural similarity

Genes annotated directly (2):
- METTL16 (methyltransferase 16, RNA N6-adenosine): involved in, IEA
- QKI (QKI, KH domain containing RNA binding): involved in, IEA; ISS
